HEY1 (hes related family bHLH transcription factor with YRPW motif 1) (part 4 of 6)
Homo sapiens, GTRD 20.06

Method: at least one ChIP-seq meta-cluster of the factor in the promoter, -1000 to +100 bp from the transcription start site

Bound genes, continued:
SCFD2, SUCLG2, AC005920.3, AC006547.2, SEC23IP, ENSG00000259867, HELB, FEZ2, PIP4P2, FAM222A, ENSG00000188185, RNFT1-DT, NUDCD3, ZNF134, KDM7A, CA11, AKIRIN1, STRIP2, CCNL1, NUPR1, BUB1, STRA6, GAS2L3, USP18, ZNF12,
MIR4479, CLN8-AS1, WAPL-DT, DOC2A, LINC01779, SLC8A2, TAF4B, ENSG00000271779, ZNF709, RAB5IF, ENSG00000225880, HOXC6, ENSG00000244879, IMMT, EMC6, MAPT, EHHADH, TEF, EFCAB12, UBXN10, ZNF672, TMEM255B, FTCDNL1, MTHFD2, SPTAN1,
C9orf43, EFCAB5, ENSG00000272657, HAGHL, SENP7, EXT1, MVB12A, CDKN1C, SSH1, ASL, HIGD2A, P4HA2, OGT, LINC01126, CCND3, TMEM185A, GRK6, CCNI, ALS2CL, AC104506.1, AC006238.1, APOC2, CCZ1P1, ZBTB49, ARGLU1,
HSP90AA1, GNGT1, TIMM10B, U95743.1, FBXO34-AS1, MYO6, PANK4, CIAO1, FGB, NBPF14, KIFC3, ZNF180, SETD9, VPS26B, RAD51AP1, NDUFA13, COG4, UBE2G1, AC108488.1, CRIPT, CEP192P1, STK38L, TM2D3, PHACTR1, PTPN7,
TSN, PLEC, DCLRE1B, ZNHIT2, SLC35A2, ARL13B, MYO5B, MIR3142HG, H2AC15, MYOM1, TXLNGY, NR4A2, CDC20, ENSG00000232445, TOLLIP-DT, CLIC2, PIGK, SREK1IP1, ENSG00000258704, GUSBP2, LINC01524, PSD3, RALBP1, SLC9B2, SFTA2,
FPGT, SLC17A5, SNHG32, FRRS1, DKC1, LMNB2, DUX4L18, CT70, ATF3, AC079610.1, PCGF3-AS1, ENSG00000225442, SDCCAG8, PLSCR5, ENSG00000251161, ENSG00000269580, KLHL36, CEP70, ENSG00000197670, YPEL5, WBP1, L3HYPDH, ENSG00000176222, NMD3, AC007405.3,
VAMP2, ANKS3, NAGPA-AS1, AC103952.1, LOC105372738, FLNC, ENSG00000214900, IL15RA, SNHG25, AC005786.2, POLR2C, LOXL4, AP2A1, SDHD, B9D1, KNG1, SNRPD1, SEMA6A, CEP120, SCN9A, MUS81, RPA3, FAM9B, LOC102724159, ENSG00000276991,
TMEM69, DNMT3A, GPR199P, ZNF84-DT, SLC71A1, ENSG00000229931, ADPRS, PEX39, WDR31, TMCC2, URB2, AC015802.5, AC021242.3, FLJ46284, PABPC4, CRELD2, SEC22A, LIPA, JMJD8, PPP1R13L, ZBED3, PDPK1, SRC, UQCC5, MRPS26,
MIR3154, ENSG00000229766, ENSG00000266973, NAP1L1, AFDN, DDIAS, AC126696.1, ENSG00000253720, WDR11-DT, ANO10, TTF1, SDF2, ENSG00000248884, SF3B4, RNU6-563P, UHRF2, ENSG00000249359, ATP5MG, NDUFV2, ENSG00000237494, C5orf22, ENSG00000228667, ZNF414, DNAI7, PDE6D,
TEPSIN, FSD1, RPL21, BCAS2, AC120498.9, LINC00052, ENSG00000282278, HMGN1, ENSG00000275559, LHFPL2, CASC9, SS18, ZNF615, ENSG00000261459, HDLBP, MAIP1, OGDH, KCTD11, SIN3A, NOC3L, OXR1, LOC102546299, CYB5R4, AL358472.4, HSD17B7,
PGF, SLC25A19, MIR4767, AL158152.2, CSKMT, DNAJB2, EIF4G3, ENSG00000188086, FILIP1L, AC016876.3, BTBD8, ZC3H7B, RPRD1A, AL110292.1, BSN-DT, SLC4A11, ASB9, RNA5SP40, FAM135A-AS1, DHPS, WDFY1, ZNF594, ZNF267, CHST6, VPS39,
PGR, PHLDB3, ENSG00000215067, GATA4, ENSG00000236519, NOC2LP1, NLRP2, TOMM22, PROZ, COMMD4, OSGEPL1-AS1, ZNF697, MIR34AHG, ZNF248, ENSG00000259774, RPL26P4, CHRAC1, LOC158434, MTHFSD, VPS33A, RRAS2, AL645924.1, SCYL3, AC034102.3, NAXD-AS1,
PPRC1, LRRC37B, FRMD4A, CENPF, AP001363.2, PCDHB15, STK4-DT, ADSS2, LNX1, SMOX, MIOX, BACH2, NUDT6, COX7A2, ELOVL2-AS1, SNX3, FBXO8, LOC101927259, TIMCC, STX10, ENSG00000267396, ZNF768, ADAMTS4, ENSG00000213160, AC135048.3,
TBX15, BTBD9, PAQR6, AC005332.4, AC008764.6, LTBP2, AC010205.1, RNPS1, VPS72, TEX9, ENSG00000205534, PLIN1, CD27-AS1, TUBB3, ITM2C, ENSG00000271430, TDRP, SLC25A45, LRRC41, ZNF567, MRPL42, NBPF25P, GCKR, HAGH, BAHD1,
SOAT1, AHSA2P, CNNM3, PLAGL1, ZNF202, TBC1D22A, ENSG00000248118, USF3, NFE2L2, SLC25A14, OSBPL10, FASTKD1, CCPG1, ENSG00000236208, CCDC167, ATG3, DYRK1B, MIR4492, PARD6G-AS1, CDC40, MEX3B, RN7SKP175, SLMAP, SNORD54, ERCC1,
GMPPA, SMAD5, AL353803.4, ZNF136, COPB1, ABCD4, ENSG00000239500, USP44, AL139412.1, BNIP2, PPP2CB, FAM76A, AC007952.4, LOC124903567, SPATA18, RGPD8, ZNF253, RPS16P1, RWDD2A, ABRAXAS2, APP, RNF20, CHST11, NACC1, ARSL,
ARHGEF1, DCUN1D4, TAOK1, AC091045.1, BRD2, GSTK1, CLDN14, HCG9, ARHGAP44, PNRC1, MYL9, LINC01647, EXOC4, UBC, AC107884.2, SOSTDC1, USP7-AS1, AL360270.3, RBPMS, NFIC, LINC02280, IER5, PLCD3, IGLV6-57, SMC3,
KRTCAP3, HEYL, FHL3, ENSG00000259788, CIB2, CSDE1, ADGRA3, HEATR6, MAST1, DKK1, DNAJB1, LOC102723701, CROCCP3, ZNF503, ENSG00000229519, XPR1, TXNRD1, TMEM127, PRKRIP1, SCN8A, UBE2F, HSPD1, EHMT2, ENSG00000280530, CPNE1,
MIR3178, RASL10B, DYNC2I1, SUMO2, NME2, LCN2, ZNF341-AS1, ENSG00000256276, LOC105374655, KCTD5, MOCS2-DT, CEP57, PDZD11, CDHR5, AFG3L2, ADD1, TAF1A, SPACA9, RRN3, TRIM6-TRIM34, SYNCRIPP1, EEFSEC, PITX1, TRANK1, ZNF317,
TMEM237, ENSG00000269110, GPR107, ENSG00000279539, PECAM1, BRD9, PGBD1, KIF21A, RSPH4A, ZSWIM3, AC211476.2, KLHDC9, CEP192, FLCN, CASS4, IDE, TSC22D1-AS1, DOHH, ENSG00000224277, DMKN, C3orf52, MEF2C, NACC2, CDK5R1, LINC01399,
IGSF8, PANK1-AS1, ENSG00000258101, LIAS, ST20-MTHFS, ENSG00000280340, MNS1, FAM111B, MCF2L2, R3HDM2-DT, CYP2R1, GOLPH3, RNU1-42P, AHCYL1, NOLC1, TMEM232, PITPNA, F2, FTSJ3, ANGPTL6, NACA4P, IRAG2, NOL3, RIT1, KIF20A,
CFAP20, AC012313.9, MGST1, PNKP, NAGS, AC008403.3, AC243585.2, CDC42EP2, AK2, KCNJ8, RNF135, HMGXB4, GPCPD1, CA5BP1, DEPTOR, AC091173.1, ME1, UBTD2, RMI2, TGM2, NIPSNAP2, ZFP62, NUDT22, ENSG00000246323, TMEM238,
QKI, ENSG00000279901, DNAJC1, ABAT, UBE2D2, ATP1B3, BMERB1, CEP43, AMPD2, CLDN15, PPP1R14B, ULBP2, IGF2BP1, PCGF5, ENSG00000213297, AC009097.4, RASL11B, KDM5B, PNPO, ATP5PO, FIGNL1, SERINC1, ROCK1P1, ARHGAP22, H3-3A,
ACVR2B-AS1, ENSG00000202360, PLEKHM1P1, OAS3, NRSN2, HSPB9, FAHD1, TCTA, E2F7, RNF34, PCOLCE2, TRAPPC14, PPM1K, GTF2H5, GNAI3, DPP3, PRRT1B, ZNF292, ESCO1, CALU, KRT19, ENSG00000267852, GEMIN2, APOL1, EML4,
ATPAF1, TRPC1, UBXN8, CIRBP-AS1, OXNAD1, TIMM17A, RTF1, MAP3K14, ENSG00000186448, TCP11L1, PDGFRB, UNC119B, ISL2, SLC39A4, ENSG00000275372, SMARCAD1, DPH2, WDR44, ERBB3, ENSG00000255966, EIF5, ENSG00000258539, C5AR1, FAM174A-DT, SLC10A7,
PSMD7-DT, ENSG00000221857, MTSS1, MCU, ENSG00000172974, GASK1B, REL, YTHDF1, ENSG00000256044, SKP2, GXYLT1, TP53, AFG2B, ATP7B, NDUFS3, RBMX2, ENSG00000261071, CLCN3, NDUFA6, SLC22A4, SCAT1, MDP1, SNORA64, AC092916.1, PSAP,
SNORA84, CFAP206, ICE1, BST2, SLU7, ENSG00000279369, PTENP1, ACP1, DNAJB3, TMEM35B, PTS, POLG, TMEM59L, CYP4F11, CCDC110, ING3, RAI1, C17orf75, AGTRAP, RNMT, ZSCAN10, PFKM, AP3B1, GALNT4, TBC1D2B,
NME1, PABPC1L, ZNF219, ADCK2, RCHY1, ENSG00000260018, UIMC1, STAT1, ENSG00000260778, HBEGF, PDGFB, LINC02105, DPH5, NKAPP1, FKBP11, DAP-DT, PRIM1, C1orf159, ALDH1L2, ENSG00000229386, NEDD1, ENSG00000223478, PDK2, ATP7A, CLIC1,
SCAF4, DLEU2, GSTM4, ZNF614, SEPTIN7P9, AC026770.1, NDUFAB1, ENSG00000239985, WDR62, DNAAF9, AL645939.4, ENSG00000267059, RBM12B-DT, SLC19A2, GPATCH2L, LINC01285, RIPOR1, WDHD1, ASAP1, ATP6V1A, MTPN, DPY19L3, ZNF596, TMEM109-DT, LOC100506235,
MGST3, ARPC4-TTLL3, AL132857.1, DNAJC18, LRRC46, AC100810.3, ALG14, FAM124B, PLXNB1, ENSG00000254233, ACYP2, KMT2A, PEX16, ZNF648, SAE1, RHBDF1, MARK3, ENSG00000260537, MCTS1, GINS4, SRSF9, BICDL1, STAB1, LRRC3, CEP57L1,
UBXN11, ZNF324, ARHGAP19, CCDC148, ENSG00000182057, RAET1E-AS1, NSMCE2, SYS1-DBNDD2, EMC2, BEGAIN, ZNF684, LINC01366, GPT2, MARK2, PPP1R18, PER3, NFE2, TYK2, TFB1M, C2orf69, TSSC4, SF3B6, WDR90, ZMYM5, LMOD1,
LINC01258, ZNF488, CC2D1B, H2BC20P, CYCS, TARBP2, ST7L, AL050320.1, TMEM229B, ST6GAL1, MFSD8, AC104472.1, ENSG00000225205, CUL2, LINC02331, ENSG00000270084, TUBD1, ENSG00000227946, NAA10, CCDC74B, DGAT2-DT, IL22RA1, MAF1, DEAF1, RIN2,
CDK17, TRMT2A, SNX6, SNAI2, RAP1A, HSDL2, FTH1, EGFR-AS1, PNLIPRP2, AFAP1-AS1, ENSG00000225806, SLC33A2, RAB17, P2RX1, AL161669.1, LRRC8E, AC092468.1, ODC1, RNU2-37P, STK16, LETM1, PFDN6, SNORA68, ZSCAN9, ENSG00000273259,
ARF3, ENSG00000238123, REXO2, PLS3-AS1, CBL, AL034374.1, TMEM60, COPRS, SMARCC2, SLC35F6, PJA1, DHRS4, MICOS10, THBS3-AS1, TSACC, IGF2BP2, PRKCA, NKAIN4, ARHGEF16, MIR7-3, ENSG00000214045, DPM1, RXFP4, AOC4P, ICAM5,
FTCD, TLK1, PRRC2C, TXLNG, ENSG00000215483, SETBP1, TYRO3, MSMO1, ENSG00000258404, MYO1B, RBM42, SMYD4, DENND3-AS1, PHF11, RNF208, RNA5SP448, FAM161A, SGSM2, TMEM86B, AL356740.3, ANKIB1, PNPLA2, ENTPD8, RNU6-169P, ENSG00000227262,
ANK1, DYNC1LI2-DT, ARF1, DIAPH1, ENSG00000228043, ARV1, POU6F2-AS1, AC116348.3, CHST15, CYP17A1, STAM2, SNORD43, CDIN1, WASF2, EOLA1-DT, AMD1, PRKACB, TMCO1, ZNF20, TSSK6, ST8SIA6-AS1, AC009133.4, TRIM32, SUGT1, PRPSAP1,
TIMMDC1, BTBD10, NAB2, NR1D1, ENSG00000261595, CNTROB, PIK3R1, DCDC2, ENSG00000273217, ACTR1B, VPS28, TMEM253, RNF126, AMDHD1, TOR1B, ENSG00000224441, AL354892.2, CANT1, ZDHHC5, FBXO27, ENSG00000260123, ATOX1, DHRS12, ZDHHC13, ENSG00000228283,
RAP2C-AS1, WDR70, PDLIM3, PIK3CA, SNHG4, GLUD2, DCTN6-DT, LIN54, SENP8, FOXD3-AS1, GTF3C2, CEBPZOS, PRKAR1A, NOL10, PIK3CB, SLC6A9, LINC01572, TRIM65, C8orf58, ENSG00000273184, RING1, GPBP1, GPR143, IDI1, ENSG00000261717,
SNHG19, IFTAP, AC005379.1, AC068580.1, ENSG00000261215, CDR2, ZDHHC1P1, APLNR, ENSG00000269968, PHETA1, AIG1, COL6A1, YBX1, IKZF1, C16orf95-DT, ALDH18A1, ENSG00000268061, THBS4, ENSG00000258689, ALS2, GPR180, ENSG00000227383, PAFAH2, FOXJ3, NUCB2,
HM13-IT1, ATRX, CSE1L-DT, BBOF1, ENSG00000255679, ENSG00000277502, KXD1, MNT, ARPC1A, CYB5R3, ACAA1, ENSG00000176124, LCP1, AP4S1, AC087190.2, RCCD1, MRPL30, DGAT1, VGF, DHCR24, ENSG00000260565, CYP8B1, SDHC, ZIC2, SH2D2A,
EEF1E1, MIATNB, ZFAT, NELFCD, PHACTR4, BEST3, TROAP, AP000640.1, ENSG00000267990, MARCHF10, APPBP2, PSME4, RPLP2, PCDHA7, GGH, IKZF5, AC100801.1, ENSG00000255568, FARP2, PIM3, PAPOLA, SLC39A3, F3, AMMECR1, BCL10,
GTF2A2, TOR4A, CAV2-DT, CLDN16, ITPRIPL2, OFD1, RUSC2, SKAP1, FBXO6, MYEOV, AC139530.1, FBXO48, TERC, RAB7A, GPAA1, TUBB4B, NEU1, STARD10, MAGI1-IT1, A1BG, DARS1-AS1, PROCR, MIPEP, MAZ, ENSG00000257622,
PLCB3, ADAM17, TSFM, SMARCD1, ENSG00000224157, PLPPR1, PLEKHG6, ENSG00000232208, MANEA-DT, XPNPEP1, AL358115.1, ZNF8-ERVK3-1, NOP9, LRR1, ATMIN, VKORC1L1, ESPNL, SYCE1L, YPEL3-DT, DSG1-AS1, LOC101927657, ZFP90, UBQLN4, DIS3L2, ENSG00000279126,
EIF4A1, AL445685.1, BNIP3L, SNORA14B, BPNT2, AL136361.1, PITX1-AS1, PLCXD2, ZNF527, PCNX4, TSHZ1, H2BC11, LY6E, EGR1, AUNIP, CLSTN3, GLRX5, PRMT3, FSIP1, EIF2AK4, NCOR2, ENSG00000264668, ENSG00000272931, KIF27, NDFIP1,
MSH5, GUSBP5, SESTD1, SLC39A13, DGCR6L, WHR1, MEIS3, ZNF225-AS1, RAB1B, PARN, DENND5A, ENSG00000273331, CYB5R2, SRSF1, TSPEAR-AS1, GLA, SLC25A39, ETV6, SCARNA2, RDX, ATP6V1G2, SCRN2, H2BC9, RPS9P3, LINC02535,
ZNF17, C2orf76, UBQLN2, ILF3, ENSG00000250752, UROC1, LINC01446, GPER1, NDUFAF8, DST, AHSG, BTD, RGP1, RNA5SP283, ENSG00000260519, TAF6L, C6orf120, RIMKLA, DNAJA1, H2AC10P, HIST1H3C, HPN, ARAP1, GOLM2, AC005759.1,
ENSG00000229947, SHC4, GPR158, NKD1, EDC3, GPKOW, SNRPD2, EGF, PJVK, AC084809.1, ENSG00000272933, DOCK5, ENSG00000214189, GGCTP1, FAM174A, AVPR1B-DT, ZNF687-AS1, ENSG00000272146, C20orf96, LINC01770, CFL2, LOC124903031, CYB5A, ZNF37BP, OSCP1,
TPM2, SLC16A6, LOC389602, AL162171.1, LINC00668, ENSG00000263809, HIRA, TRIM5, LMTK2, UPP2, ANKRD11-DT, VPS33B, FAM234B, PSME1, CFAP44, AC092120.1, NUP35, HAVCR2, ZNF428, LEO1, LINC00658, ZMYND11, TMEM37, POLR3F, DDX28,
METTL2B, GORASP2, BICD2, AL034397.2, ENSG00000213560, TBX6, ELP5, ASB1, PEX11G, HACL1, GOLGA3, ALKBH6, MPZL2, ARHGAP9, AL021878.2, ATAD5, ZC3H10, ERH, RBL2, ARMC8, SERTAD3-AS1, MYBL2, DANCR, MVP, AAGAB,
ENSG00000250049, AGBL5-AS1, AL139099.4, AZGP1P1, KRT18, CHD1, RALGPS2, ALAS1, GGT7, COA5, SLC2A13, ARRDC3, AC097641.2, SYNGAP1, ELP3, UQCC6, LOC101928450, DRC3, DDX6, AGAP1-IT1, NUDCD1, CUL4B, LINC01876, CDK19, MTMR9LP,
C6orf52, RNU6-992P, ENSG00000279809, NSMCE3, TSLIG3C, SNORD26, ARMCX5-GPRASP2, ZNF682, FAAP20, HECA, ASB8, MAP3K9, MELTF, PPM1E, ZNF692, AC010504.1, KLK2, HEATR5B, PAN3, ASF1B, FAM193B, TIA1, COG7, AP1M1, PES1,
DNAJC5, RNF213, HNRNPA0, DCAF15, RAI14, DNAJC30, FAM53B, LCLAT1, MRPS14, SOX18, ENSG00000268870, SNORD118, SON, AP3B2, NPAS1, PADI2, LMO7, FAM187A, CHRNA7, BOLA3, AKNA, AC079313.2, KMO, SPPL3, ENSG00000272896,
ZNF529-AS1, ZMYND12, FBXO9, IZUMO4, SYCN, THOC1, TXNDC17, ANK2, LRRC63, CSHL1, ENSG00000225981, ENSG00000217801, F2R, SMURF1, SNHG5, SNAPC1, SOX5, PLEKHA3, EGFL7, MLNR, SAYSD1, BMAL1, MIR3928, ENSG00000223804, ASCC2,
SAFB, OCA2, IFI27L1, KEAP1, SMPD4BP, RPPH1, ZRANB2-DT, IL1RAP, C1RL-AS1, SLC20A2, SNTB1, FOXK1, AC010997.3, DUSP14, KRT15, LINC01169, HCG27, RNA5SP155, SAT2, C1orf174, COA6, CCDC171, TZMP1, AL583852.1, SNORD49A,
NGRN, DDX46, ILF2, RHBDD3, FKBP1B, SEC11A, CREB1, ENSG00000230647, CNOT7, ZCWPW1, MIEF1, PARD6B, KLLN, ORC2, THPO, NR2C2AP, EGLN2, CFAP221, TMEM144, LOC124902439, ENSG00000226510, MIER1, GOLGA2, AL136141.1, IL6ST,
ENSG00000230555, HIF1AN, URB1, SERINC3, ZFYVE21, NKTR, DNMT1, SERPINI1, GPN1, THRA, SUGT1P4-STRA6LP, LOC124903931, TFAM, ACER2, EIF6, ENSG00000212127, SPIN3, ODAD3, RBBP4, WDR54, GPANK1, TEX261, CALM1, ALG9, H2BC8,
AC091182.2, NIBAN3, KMT2E, ETV4, ENSG00000268784, WDR53, PDXP, EVA1C, BACC1, PKHD1, NUBPL, NKIRAS2, SSU72P1, ATP6V0E2, ZNF630, CDCA3, RNU6-1025P, ABHD15, AP001062.2, ACSS2, PKM, UFSP2, CD99, CRPPA-AS1, LRP11,
ENSG00000267360, GLUL, LINC01391, TNFRSF1A, DTNA, IL18R1, MIR4777, CKAP4, SACS, RUMY2, NONO, NFIX, ANKRD13A, CCT6P1, CROT, LIN7C, HEATR3, ACCS, SELENOOLP, MYO1D, ZC3H13, SLC25A6, XTBD1, VTRNA1-1, IRF2,
ENSG00000258017, KHDRBS1, TRIT1, TRGV10, SLC12A5, STX1B, ARL2BP, ENSG00000228791, ECHDC2, TCEA2, NRF1, MAP3K2-DT, FAM169A, SLC36A4, POP7, CCNT2, PHGDH, MLH3, CDC23, AL451007.2, WDR83OS, SLC61A1, LINC02893, STX8, MDK,
ZNF544, SNX2, INPPL1, PCBD1, MICOS13, ENSG00000271784, LAGE3, RAMP2-AS1, MT1X, UTP15, OAZ2, ELFN1-AS1, CLUHP3, PATL1, CLSPN, USP20, BUD23, MFSD6, UBA3, RPL37, SNORD55, MIR3681HG, ACADS, RAD51D, LRATD2,
LOC124904767, MAP4K1-AS1, CLDND1-AS1, KIAA2013, PRKAR2A, PANO1, DPF3, DAZAP1, CASP10, ZNF311, SIGIRR, CDC34, ENSG00000277922, ZFP69B, MIR199B, KHNYN, ENSG00000229143, RABEP2, MYL12-AS1, LSM7, PRPF40A, CDKL3, DDX39B-AS1, PDLIM7, BORCS8,
GALNT11, STRN4, SDHAF3, B3GNT2, DGUOK, TIMP1, DECR2, LINC01003, C9orf40, GNG4, ENSG00000268163, ENSG00000228327, MRPL57, AL928921.1, TRERF1, NSL1, LAP3, SART3, MTMR10, ALDH3A2, AC144836.1, EXOC1L, GTF2H4, DIMT1, SLC66A3,
ATXN7L3-AS1, POLI, CREBZF, CALR, MAN2B2, CEBPA, PIGO, RALB, ENSG00000235944, SFR1, ZNF257, PTPN2, SLC6A4, SIN3B, GPD2, RORA-AS1, FBL, PDIK1L, SAMD15, AIP, FAN1, ECI1, LMLN, KNTC1, GRK2,
MINDY3, APOE, Z94721.1, PA2G4, PPP1R3G, RECQL, ACTR5, POLA1, AL139246.5, ENSG00000230910, ZNF280B, LINC00939, RPL23AP8, ATL3, SCAPER, STYK1, AC007250.1, C2orf92, SERPIND1, TATDN3, LRRC47, LINC02901, ZC3HAV1L, AC004771.3, ENSG00000182621,
HOMER3, NRM, TOMM40L, COMMD6, ORC5, LMTK3, DUSP7, MRS2, ATP10D, STOML1, DSCR8, ENSG00000233098, PDS5A, ATG16L1, SPHK2, CELF4, AKAP3, ANKRD52, WDR89, GRK3, EPS8L2, AP001619.1, THAP5, METAP1, ECH1,
FCMR, RNU1-30P, SS18L2, PARP11, GSEC, ARL6, DKFZP434A062, ENSG00000267084, MPHOSPH8, DNAJC9-AS1, HEXIM2-AS2, ZNF174, BLVRA, TMEM167B, JAKMIP1-DT, FAM241A, NMRAL2P, C5orf34, ZCCHC4, LOC105374901, ENSG00000279799, ADAMTS3, TPD52, AC024651.2, ZNF48,
VWA1, CNBP, DSE, ATP11B, NPEPPS, MLLT3, KIF15, DHRS13, ENSG00000176654, BACE1, SPATA17, NLGN4Y, CHST13, CEP250, CBR1, MTRF1, LLGL1, PMP22, CYP4F12, MED20, QARS1, ECD, SLC1A7, POLE3, DLG1-AS1,
DRC4, RPS19, LOC124900275, FAM228B, ENSG00000238164, CD320, CBLC, PTBP3, MED15P9, ZFYVE28, MRPL24, AFAP1, TUBG2, TNFRSF11A, RN7SL525P, PMEL, HYAL2, YIPF7, TMEM218, ENSG00000266955, ENSG00000276680, ZNF830, TRPA1, ENSG00000171483, KTN1,
MARCHF5, PHPT1, UHRF1, RNF125, AC108002.1, FANCA, AL117332.1, ENSG00000178636, GCLC, MED17, LINC02983, TMEM220, GYG2, TMEM107, RN7SL356P, NUTM1, GNAS, PHC3, HS3ST3B1, VDR, ROPN1L, PHF2, HEG1, MTBP, SLC35B3,
SLC66A1, ENSG00000226864, ENSG00000253320, PIP5K1C, GPBP1L1, ENSG00000260249, ZDHHC3, SIRT1, TSPYL6, AC022613.2, LINC00662, RBBP9, STEAP2-AS1, WWOX, HEY1, TGS1, HSD11B1-AS1, CLDND2, KPNA2, PMAIP1, AC020659.2, RAB40C, DBNDD1, ENSG00000116957, AC092119.2,
ZNF3, ENSG00000251396, ANKLE1, ZNF765, ENSG00000235669, LINC00881, TNK2, DOCK7-DT, HERPUD2, MED16, DDX50, LCIIAR, TIMM50, DGKG, TNIP1, CYBA, KCNIP2-AS1, POLD4, JOSD2, LINC01012, SLC75A1, CLK4, ENSG00000258125, B4GAT1-DT, LINC02226,
LYPLAL1, AC007881.3, PYGO1, SNX5, TPST2, FEM1C, ENSG00000203804, CFAP69, TMED2, LOC124902453, TOP1, PLK1, CD40, TOLLIP, AVPI1, GINS3, LINC01431, ENSG00000231162, MLKL, SLC41A1, ZNF799, PGLS-DT, LDAH, GGA3, ZNF598,
CEACAM1, MRPL35, HNRNPUL2-BSCL2, TSPOAP1, FAM50A, RAN, ENSG00000273340, ASPM, FRG1JP, PCNT, PRUNE1, ENSG00000271741, SLX9, POLDIP3, PATJ, CLCF1, RBCK1, HS3ST5, ZWILCH, AMOTL1, DVL3, PRDM2, LRCH4, ENSG00000231170, EREG,
CTDP1-DT, ANKRD53, TMED8, CTH, AC078883.2, ENSG00000248334, FAM171A1, CEP126, HMGB1P33, ENSG00000260782, ZNF383, INO80B, HSF2BP, PTPRA, CENPP, ENSG00000230337, NPHP4, TRIM16, LOC124900339, HIF1A, HYCC1, MT-TL1, MFF-DT, SNTB2, AKAP10,
EXD1, PIKFYVE, ATG4A, NUMBL, TRUB2, ENSG00000273062, AKR1D1, PAK1, ACSL1, LRRC40, KANSL1L, SLAIN2, ENSG00000257065, ACOT1, ENSG00000283023, COL14A1, LOC124901990, INKA2-AS1, FHIP2B, PSTPIP1, REXO5, SRP72P2, POLR3A, ENSG00000214369, AP000474.1,
ENSG00000254860, ENSG00000224727, STK3, ENSG00000279306, DMTF1, DNAJA3, STAG3, CYP19A1, USP22, MAGOHB, GFI1B, RNVU1-2, AC012313.7, AMBP, AC090630.1, TMEM243, CPVL, ENSG00000273269, SMIM30, MET, LINC02734, SPATA2, ENSG00000223791, RNVU1-27, TRAPPC6A,
ICE2, HOXA6, SLC25A17, AC069213.1, ZGRF1, ENSG00000223935, INTS5, AL512506.1, ZNF551, TES, SLFN13, APOA1, DNAJB6, DPY19L1, ROCK2, FGL1, AC009093.2, MRPS15, PIPOX, RPS18, MGAT4B, HSPA2, OGFOD2, COL6A2, PACSIN1,
MYO15B, NDRG3, SETDB1, ATP5MC2, BBS10, CCNO-DT, CCDC180, SVBP, PGPEP1, COIL, GLI1, MUL1, FZD7, CCNE2, CSGALNACT2, FSTL4, DEF6, C8A, PRPF39, RHBDD1, HES6, AP000781.1, PHACTR2, ENSG00000283411, COTL1,
LINC02762, PLK3, ENSG00000236200, PDP2, CTSA, SPCS1, LINC02572, UQCR10, PDP1, SAT1-DT, IER2, FAM219B, TRIM68, WDR37, AGAP1, ZCCHC10, SAFB2, ZFAND2A, ENSG00000230258, SLC71A3P, STRIP1, HMGCL, KLHL25, CNTLN, ZFAND1,
RPS15A, JARID2, KLHL11, ANKRA2, GANC, SLC22A9, AL138762.1, RPL36AL, ENSG00000276784, ORC4, USP40, LOC100128362, TXNIP, CDK6, B4GALT4, D2HGDH, G6PC3, JUP, GLUD1P2, VCF1, C19orf12, CHMP1A, ERGIC3, LINC03048, JADE3,
EFCAB7, PRELID3A, SDHAF4, SMYD5, GPC3, GNL2, RABEP1, GAB3, SKIC3, AL031432.3, TMEM43, ENSG00000267179, NRN1L, THOP1, MICALL2, RPS12P31, RBM3, CENPE, FAM218A, KCTD12, IQGAP3, AL353708.3, LRP5L, CBX2, ACSM3,
ETNPPL, L3MBTL3, ACOT13, ENSG00000203546, BCL3, SRGAP2C, PVR, SNF8, AC008686.1, MICAL1, NCALD, RPLP0P2, TUBA1A, SF3B2, FLII, CTSC, ENSG00000225969, NOP16, ENSG00000261831, SLC44A3, CADM4, ENSG00000224358, LOC105370941, LZIC, ANKZF1,
DGCR8, DNAAF4-CCPG1, GNA12, KLHL8, NPAS2, MIR3180-4, NFIA-AS1, GARNL3, AC110285.5, UBP1, AP000547.3, DMWD, KANK1, TTC6, HCFC1, NLGN2, MASP2, MARCKS, NCR1, ZFP14, GLIS2-AS1, ACVR1C, POLR3C, AL031848.1, ENSG00000227543,
LINC-PINT, SLC7A6OS, ARHGAP15, ENSG00000279601, AC012485.1, DKK3, AC068675.1, MGME1, MIR4310, POLR2K, ANKRD13B, COX7A2L, ANKRD37, CCNYL1, MIR373, ENSG00000268849, TJAP1, ENSG00000261220, LINC01852, FAABTP, SRPRA, HAX1, BPGM, C22orf39, ABCB8,
ENSG00000250325, ENSG00000235214, RPL11, BTN2A1, FES, FLJ30679, HSPA8, ATP6AP1-DT, BZW1, AC092807.3, SDF4, APPL1, HMGN2, DFFB, CLDN11, ARHGAP4, BRD8, PITX3, DDX53, GSK3B, TP53BP1, ENSG00000267149, AP3S2, CALR3, RTTN,
ASRGL1, AKAP19, FAM151B, RNF139, MICAL2, ENSG00000184414, SLC23A2, LOC124901355, EYS, FTL, EXOSC2, ENSG00000270558, PLA2G4C, ENSG00000234689, DMXL1, SSU72-AS1, RPGR, ZNF582-DT, TEAD3, METTL15, ENSG00000279590, NINJ2-AS1, ATP5F1E, CYP1B1-AS1, AGPAT2,
TERT, PLCG1, BRF1, ENSG00000232783, ENSG00000233656, RANBP3-DT, HINT3, ENSG00000250727, PDGFC, AP003419.3, RAD21L1, ATP5PF, TARS3, ID2-AS1, ENSG00000273299, YAP1, RPS24, snoZ196, AP003419.2, DBNDD2, CEP112, DHODH, PPP3R1, AGO1, ENSG00000240006,
ZNF331, FOXO1B, PPFIBP1, ENSG00000223508, DDX3X, BLOC1S1, ENSG00000270673, EEIG1, G2E3-AS1, ITM2A, SLC30A6, EMILIN1, ALDH1L1, ENSG00000279491, NUBP1, NAA30, WDR18, NARS2, SUGT1P3, TAFA4, F2RL1, ENSG00000279569, ZNF713, RPLP0, ENSG00000249740,
LOC105377134, OXA1L, USP5, MAP2K5, FOSL1, IGFBP1, CGN, RECQL4, SUPT7L, ENSG00000283196, DDX31, AC111149.2, AC127002.2, CABIN1, TTC17, RN7SL732P, AC009570.1, ADH4, MIR6815, OLFM2, ENSG00000261645, ENSG00000279840, BCKDHA, LINC00339, RNF216,
MBD6, MIR4487, PHYKPL, CENPU, ENSG00000233797, TXNDC16, DCTN3, EIF2AK1, HPX, MTRR, MIR4256, INSIG2, HDAC8, DUSP6, PCDHGB4, RNU4-1, NDUFA12, EDRF1-DT, RBM6, AP002761.2, PEF1, PTOV1-AS1, PWP2, LOC646548, ZNF37A,
MIR100HG, MIR17HG, AL357078.1, TCIRG1, PBXIP1, SNORA7A, SMARCC1, ENSG00000257303, ODF2L, GDF15, PMFBP1, NDUFA10, AC025165.4, VXN, CAPN7, PACSIN2, GBP2, LRRC42, ARID3B, VPS4B, SNRPD3, BTG1, SURF2, SLC44A1, APBB3,
CHN1, ENSG00000259826, TMEM131L, CCDC32, LNX1-AS2, EZH1, ZNF702P, RBP1, SPMIP8, STYXL1, S100A2, METTL13, ENSG00000237945, SLC25A12, OSMR, GNB4, NR4A3, SLC38A2-AS1, ENSG00000228274, ENSG00000245768, RASA3, ACAD9, ENSG00000225675, NAE1, H2AC1,
LINC01448, TRAM2, C1QL1, CTCFL, RNF187, ZNF665, GTF2F1, ENSG00000229299, WASHC2C, TRPV3, GLMN, NINJ2, STK11, CREBBP, VRK2, PRMT5, FAM78A, USP36, AC009126.1, AQP3, TCF15, KATNB1, LYPD3, ENSG00000273270, PDCD10,
TESC, CSRNP2, PIM1, DBT, MAP2K1, TNS2, SH3BP2, RNF213-AS1, LZTS1, ITGA7, CCHCR1, ENSG00000275613, RELB, ATP8B2, RPL18A, MIR933, SNAI3, ARMCX2, MIR3181, FREM1, ZNF649, SKIDA1, ENSG00000281741, AAMDC, KLC2,
ENSG00000283580, ENSG00000277072, SP1, AL162386.2, LDLRAD1, DPY19L3-DT, CDCA7, RPL13P5, TPI1P2, ENSG00000260430, CALCOCO2, AKAP11, RAD51B, MT-TS2, RAPGEF5, TNFRSF25, ZNF493, CAPN12, TYMP, SP140L, CLCNKB, MIR4519, CUTC, HMGB1, ENSG00000283143,
AL161729.1, ADAMTSL4, RNF4, ENSG00000206549, ERG28, LSM14A, AL691403.2, CACNA1A, HLA-B, CFAP69P1, MMP19, ENSG00000230121, KRT10-AS1, NIPSNAP3B, ZBTB2, PPP6R1, TDP2, EMP3, SLC35G2, INPP5F, SARDH, SMARCAD1-DT, DCTD, LINC01409, MRFAP1L1,
DHX16, VAPB, SNORA6, LAS1L, ZNF426-DT, ENSG00000274430, ALDH1L1-AS2, AGPAT1, KIF5B, RCAN2-DT, IL4I1, C2CD4A, PMM1, HES2, GNAT2, ZBTB39, ARHGAP27, DHRS4-AS1, CHD3, YES1, ERMAP, FHOD1, MASTL, CEMIP, CEBPD,
PSAT1, PERP, USP16, METTL16, SGK1, WRN, YAE1-DT, LRRCC1, CFAP161, STT3B, MIR616, SDR39U1, AP003068.1, IDH1, SNRPN, AC010761.2, RNF225, MUC1, LDAF1, ZNF57, KBTBD6, IRF3, DEK, ANAPC7, ENSG00000283321,
WEE1, PTRH2, RN7SL513P, SEC31A, SH2B3, ENSG00000226085, DLG4, DCAF7, LRP6, PPP6R2, ENTPD7, BLTP3B-DT, ENSG00000249116, MIR4733HG, ENSG00000279430, AL160313.1, ENSG00000283590, GTPBP3, AL009181.1, PRKX, ZNF425, CWF19L1, KBTBD3, GADD45B, HDHD5-AS1,
DVL2, ENSG00000267144, BUD13, ZNF565, ADAMTS7P4, FANCG, HPS3, ENSG00000273249, BIRC3, ENSG00000237436, RSPH3, FEM1A, TYSND1, RN7SL2, CAP1P2, CASP4, STIM2, DUSP22, EIF3B, AC008641.1, ENSG00000269139, BICC1, TTC7A, ASCC1, KLHL12,
ENSG00000253242, FBLN7, STARD9, ACOT6, RNU1-149P, LINC02377, LRRC58, THAP9, SMARCD2, KCTD14, LOH12CR2, MB21D2, PYGM, MAP4K1, EXOC2, MPV17L, ENSG00000280367, MT1E, ENSG00000233480, RTRAF, VNN3P, PPIF, ENSG00000283179, ATP13A4, ENSG00000283563,
SBNO2, NISCH, MPC2, RUVBL1, SRP14, MAP7-AS1, SIPA1L1-AS1, NCOA4, C6orf47, PUDP, P2RY1, FKBP8, ENSG00000257921, ENSG00000226386, SH3GLB2, FAM222B, ABCC10, CCDC34, RTEL1-TNFRSF6B, FAM168B, EXOG, MOAP1, CEBPZ, MIR210, PTK7,
SUV39H1, ENSG00000279691, NORAD, MYO3B-AS1, ABCB7, HAUS4, DCTPP1, WDPCP, UNKL-AS1, GTF3C2-AS2, HAGLR, AL161756.1, IL1R2, VBP1, QSOX2, TFCP2, ENSG00000271855, COQ9, MATCAP2, DUTP6, BCAT1, MIR7849, LINC01215, ZNF321P, DSN1,
SH2D5, PPP1R3D, ENSG00000261553, hsa-mir-423, FITM1, KAT2A, STXBP4, KATNAL1, PIGS, BCL2L12, RLF, PGBD4, RPL34-DT, LRRC51, ATP5PD, ENSG00000243479, RN7SK, RPL15, ENSG00000283635, ENSG00000277967, GDPD5, SPICE1, RPL34, SOCS1, GPSM2,
ARHGAP26, MPHOSPH9, FAM91A1, MYSM1, RNF130, SPINT1-AS1, MBD2, RPS25, ENSG00000119812, RHOA, RAB8A, BCAS3, RAB3IP-DT, DPM3, ZNF775-AS1, CENPN, SENP3, SUPT6H, MAP3K1, PRPF3, PPT2-EGFL8, CORO1C, DLST, PPAT, RPL37A,
SGO2, UBE2W, ZNF33B, RP9, LYZ, LRRC7, DCP1A, EXOC5, GYS1, ENOX2, ABHD17B, CUL3, AC004233.1, PPP6R3, ZNF71, C8orf33, SNORD48, ADAT1, WDR45, ENSG00000235415, TMBIM4, CLTC, RNF141, SF3A1, ENSG00000283515,
ITGA9-AS1, RPL32P3, ZNF250, CTDP1, VPS13A, AC092279.1, KLHDC2, ENSG00000225302, CCT6P3, PRKAR2B, HARBI1, MYCBPAP, SYMPK, SARS2, YJU2, AC091564.6, H3C1, CELSR2, MTND3P17, AC020910.5, BCKDHB, ZSCAN30, B4GALT5, IPO4, Z93930.2,
ENTREP3, FGA, IL11RA, BMS1P4, ZNF738, ENSG00000277782, FUT5, CLEC16A, ENSG00000226239, ENSG00000224988, CRB3, TRIM26, TRADD, TMLHE, AC012150.1, SVIL, LINC01484, VAV3, PRKRA, GPT, ENSG00000100101, MUC4, ZBTB48, ZNF778-DT, AF241728.1,
ENSG00000259319, AASDHPPT, BIRC2, LOC101927702, RAB12, ZUP1, STK11IP, PRRT2, EEF1A1, ABCD3, ENSG00000254842, AVIL, SERPINA4, TAF9B, SIX4, DUSP18, CCDC71L, CR1L, ANGPTL1, PRDM1, FBXO5, WDR81, ZNF426, TMEM14C, RPF2,
NRAS, MAFB, ISOC2, MTUS1-DT, RNF111, ACP2, PFKP, CD276, DICER1-AS1, TCAIM, IFI6, OSBP, C1GALT1C1L, EIF5A, PCCA, ZNF394, SLC12A2-DT, TCEA1, VCX, CCNT1, PHTF2, SHQ1, LINC01124, ZCCHC14, HOXC-AS1,
NSMCE4A, RAB5A, GGA1, LINC01451, NOMO2, RB1, RABAC1, VPS37B, SLC37A4, ENSG00000149557, DCTN4, RNU6-1055P, WFDC3, EXOSC9, SH2B1, TVP23B, RNU6-1, ARL8A, NEMF, ENSG00000272693, SIGLEC6, PRKCB, ZNF503-AS2, ZNF213, ZNF566,
ENSG00000281620, LBX2, UPF1, SLC25A46, ANK3, CTSH, RER1, SRP19, C3orf80, TFF3, FYB2, METTL17, NR1H4, ASPH, ZC3H11A, PSMF1, AC074011.1, NLRP7, NENF, FXYD1, EBNA1BP2, AP004609.3, PDZK1, ZNF584, RNF103-CHMP3,
FBXO24, SFMBT2, ENSG00000148362, AC010913.1, GANAB, PTPN23, CD163L1, ENSG00000273171, KLHDC4, C1QL4, IFT38, DNAJB4, RIBC1, MLH1, PIGM, CLDN19, RAB35, CRKL, C2CD2, ENSG00000256843, NBEAL2, TTC23L-AS1, CCDC28B, ENSG00000245904, RCAN1,
CRTAP, CMC2, RPL26, MEP1A, MBNL1-AS1, ENSG00000259827, CP, ENSG00000274086, PLSCR1, APOBR, DPF1, CPSF7, SPATA7, MRAS, KATNAL2, ANKRD54, ENSG00000279602, LINC02321, PTGR2, ENSG00000275198, EPB41L1, AL360012.1, RAB18, GRHPR, WHRN,
LOC122455340, ENSG00000279930, HAUS8, ZSCAN16-AS1, MIR618, DBF4B, KIF14, CDIP1, ENSG00000272662, ENSG00000237799, TOPORS, LIM2, ATIC, ENSG00000258082, MAN2A2, AMIGO1, RBM11, EIF3D, MRPS30, CARMIL1, UBXN2A, CTTNBP2NL, NAF1, CELSR1, STEAP3,
RNA5SP532, FIBP, WARS1, CSF1, ENSG00000273179, ZMIZ1-AS1, MRPL3, AC020656.1, C1QBP, TREML2, ZNF726, SSBP4, MRNIP, SNORD33, MAN1B1, LINC01270, SORBS3, HASPIN, LINC00964, TRIM3, CCDC136, TMEM200B, MISFA, DIS3, DUT-AS1
